GO term: embryonic cleavage
Species: Macaca mulatta
Database: Gene Ontology annotations
Description: The first few specialized divisions of an activated animal egg.
Identifier: GO:0040016
Parent terms: is a cell division; part of embryo development
Aspect: biological process
Evidence codes: IBA biological aspect of ancestor; IEA electronic annotation

Genes annotated directly (4):
- CUL3 (cullin 3): involved in, IEA
- COX14 (cytochrome c oxidase assembly factor COX14): involved in, IBA
- PADI6 (peptidyl arginine deiminase 6): involved in, IEA
- DPPA3 (developmental pluripotency associated 3): involved in, IBA
